Organism: Homo sapiens
Source: miEAA, miRTarBase mature

microRNAs (8):
hsa-miR-24-3p, hsa-miR-26b-5p, hsa-miR-4666b, hsa-miR-4780, hsa-miR-5011-3p, hsa-miR-623, hsa-miR-6780b-3p, hsa-miR-6841-3p

microRNA set: CYP11B2
